Gene set: dgat2
Organism: Homo sapiens
Source: Harmonizome dataset GeneRIF Biological Term Annotations
Set type: biological term
Association: gene-biological term associations from literature-supported statements describing functions of genes
Measurement: association by literature curation
diacylglycerol O-acyltransferase 2. This gene encodes one of two enzymes which catalyzes the final reaction in the synthesis of triglycerides in which diacylglycerol is covalently bound to long chain fatty acyl-CoAs. The encoded protein catalyzes this reaction at low concentrations of magnesium chloride while the other enzyme has high activity at high concentrations of magnesium chloride. Multiple transcript variants encoding different isoforms have been found for this gene. [provided by RefSeq, Dec 2011] (NCBI Entrez Gene Database, 84649)

Genes (5):
AMFR, CPT1A, DGAT1, DGAT2, MIR122
